Gene list: Signaling events mediated by HDAC Class I
Species: Homo sapiens
Database: Harmonizome dataset PID Pathways
Link: http://public.ndexbio.org/#/network/97e84126-6195-11e5-8ac5-06603eb7f303
Set type: pathway
Association: protein-pathway associations from curated pathways
Measurement: association by literature curation

Genes (65):
- CHD3 (chromodomain helicase DNA binding protein 3)
- CHD4 (chromodomain helicase DNA binding protein 4)
- CREBBP (CREB binding lysine acetyltransferase)
- EP300 (EP300 lysine acetyltransferase)
- FKBP3 (FKBP prolyl isomerase 3)
- GATA1 (GATA binding protein 1)
- GATA2 (GATA binding protein 2)
- GATAD2A (GATA zinc finger domain containing 2A)
- GATAD2B (GATA zinc finger domain containing 2B)
- HDAC1 (histone deacetylase 1)
- HDAC10 (histone deacetylase 10)
- HDAC11 (histone deacetylase 11)
- HDAC2 (histone deacetylase 2)
- HDAC3 (histone deacetylase 3)
- HDAC4 (histone deacetylase 4)
- HDAC5 (histone deacetylase 5)
- HDAC6 (histone deacetylase 6)
- HDAC7 (histone deacetylase 7)
- HDAC8 (histone deacetylase 8)
- HDAC9 (histone deacetylase 9)
- KAT2B (lysine acetyltransferase 2B)
- MAX (MYC associated transcriptional regulator X)
- MBD2 (methyl-CpG binding domain protein 2)
- MBD3 (methyl-CpG binding domain protein 3)
- MTA2 (metastasis associated 1 family member 2)
- MXD1 (MAX dimerization protein 1)
- NCOR1 (nuclear receptor corepressor 1)
- NCOR2 (nuclear receptor corepressor 2)
- NFKB1 (nuclear factor kappa B subunit 1)
- NFKBIA (NFKB inhibitor alpha)
- NR2C1 (nuclear receptor subfamily 2 group C member 1)
- PPARG (peroxisome proliferator activated receptor gamma)
- PRKACA (protein kinase cAMP-activated catalytic subunit alpha)
- PRMT5 (protein arginine methyltransferase 5)
- RAN (RAN, member RAS oncogene family)
- RANBP2 (RAN binding protein 2)
- RANGAP1 (Ran GTPase activating protein 1)
- RBBP4 (RB binding protein 4, chromatin remodeling factor)
- RBBP7 (RB binding protein 7, chromatin remodeling factor)
- RELA (RELA proto-oncogene, NF-kB subunit)
- SAP18 (Sin3A associated protein 18)
- SAP30 (Sin3A associated protein 30)
- SIN3A (SIN3 transcription regulator family member A)
- SIN3B (SIN3 transcription regulator family member B)
- SIRT1 (sirtuin 1)
- SIRT2 (sirtuin 2)
- SIRT3 (sirtuin 3)
- SIRT4 (sirtuin 4)
- SIRT5 (sirtuin 5)
- SIRT6 (sirtuin 6)
- SIRT7 (sirtuin 7)
- SMAD7 (SMAD family member 7)
- SMG5 (SMG5 nonsense mediated mRNA decay factor)
- SMURF1 (SMAD specific E3 ubiquitin protein ligase 1)
- SSPOP (SCO-spondin, pseudogene)
- STAT3 (signal transducer and activator of transcription 3)
- SUMO1 (small ubiquitin like modifier 1)
- TFCP2 (transcription factor CP2)
- TNF (tumor necrosis factor)
- TNFRSF1A (TNF receptor superfamily member 1A)
- UBE2I (ubiquitin conjugating enzyme E2 I)
- WDR77 (WD repeat domain 77)
- XPO1 (exportin 1)
- YY1 (YY1 transcription factor)
- ZFPM1 (zinc finger protein, FOG family member 1)
